cerebellar ataxia type 41
Rattus norvegicus, Rat Genome Database disease ontology annotations

An autosomal dominant cerebellar ataxia that has material basis in heterozygous mutation in the TRPC3 gene on chromosome 4q27.

Identifier: DOID:0111744
Synonyms: SCA41; spinocerebellar ataxia 41; SPINOCEREBELLAR ATAXIA TYPE 41; TRPC3-RELATED CONDITION
Parent terms: is a autosomal dominant cerebellar ataxia
Evidence codes: ISO sequence orthology

Genes annotated directly (1):
- Trpc3 (transient receptor potential cation channel, subfamily C, member 3): ISO from OMIM; ISO from ClinVar PMID:25477146
